Gene set: PTK2
Species: Homo sapiens
Database: Harmonizome dataset MSigDB Cancer Gene Co-expression Modules
Description: protein tyrosine kinase 2. This gene encodes a cytoplasmic protein tyrosine kinase which is found concentrated in the focal adhesions that form between cells growing in the presence of extracellular matrix constituents. The encoded protein is a member of the FAK subfamily of protein tyrosine kinases but lacks significant sequence similarity to kinases from other subfamilies. Activation of this gene may be an important early step in cell growth and intracellular signal transduction pathways triggered in response to certain neural peptides or to cell interactions with the extracellular matrix. Several transcript variants encoding different isoforms have been found for this gene, but the full-length natures of only three of them have been determined. [provided by RefSeq, Dec 2010] (NCBI Entrez Gene Database, 5747)
Link: http://www.broadinstitute.org/gsea/msigdb/cards/GCM_PTK2
Set type: co-expressed gene
Association: gene-gene associations by co-expression of genes across collections of microarray samples
Measurement: gene expression by microarray or RNA-seq

Genes (145):
ABHD6, ABI2, ACTRT1, AGPAT4, AHCYL1, ANKRD17, ANKS1B, APPBP2, ARHGAP21, ARHGAP26, ARPP19, ATRN, BACE1, BBS2, BLTP1, BTBD3, BTRC, C1orf198, CAMK2G, CCDC82, CCDC88A, CCDC92, CDC50A, CIPC, CLASP2,
CLCN3, CLDND1, CNKSR2, DCUN1D4, DDHD2, DIRAS1, DLG1, DNAJB14, DNAJC6, DOCK9, DYNC1I2, DYNC1LI2, DZIP3, EIF4ENIF1, EPB41L3, FADS1, FAM168B, FAM219A, FAM8A1, FAXDC2, FBXO21, FBXW11, FMNL2, FNIP2, FRYL,
GBA2, GLTP, GOLGA7, GORASP1, GPR107, GPRC5B, GZF1, HERC2, HERC4, KIDINS220, KIF1B, KIF5C, KLHL21, LANCL1, LARGE1, MAP4K4, MAPK8IP2, MAPK8IP3, MARF1, MEGF9, MGAT3, MOAP1, MTMR2, MYO10, NAA30,
NAPG, NCS1, NDRG3, NGRN, NIPA1, NLK, NOL6, NPTN, OCIAD1, PDP1, PEG3, PHLPP2, PHYHIPL, PKP4, PLEKHA1, PLEKHB1, POMT2, PPIG, PREPL, PRXL2A, PTK2, PTPRD, RABEP1, RABGEF1, RABL2B,
RALGAPA1, RAN, RAPH1, RASSF3, RNF13, RTN4, SAP30L, SESN3, SHTN1, SIK3, SLAIN1, SNX27, SPIRE1, STAMBP, TAFA5, TEX2, TJAP1, TMEM184B, TMOD2, TNS2, TP53INP2, TRIM37, TRIM8, TSNAX, TTL,
TTYH2, TULP4, UBE2H, UFSP2, ULK2, USP32, USP33, VPS52, WBP2, WSB1, WSB2, YIPF5, YWHAG, ZEB2, ZER1, ZFP14, ZNF536, ZNF565, ZNF710, ZNF84
